peroxiredoxin activity
Bos taurus, Gene Ontology annotations

Catalysis of the reaction: [protein]-dithol + ROOH = [protein]-disulfide + H2O + ROH.

Identifier: GO:0051920
Synonyms: PRDX activity; Prx activity
Parent terms: is a peroxidase activity
Child terms with annotated genes: thioredoxin-dependent peroxiredoxin activity (5)
Aspect: molecular function
Evidence codes: IEA electronic annotation

Genes annotated directly: enables, IEA (7):
- PRDX4 (peroxiredoxin 4)
- PRDX2 (peroxiredoxin 2)
- PARK7 (Parkinsonism associated deglycase)
- PRDX6 (peroxiredoxin 6)
- A0ABI0P1I9
- PRDX3 (peroxiredoxin 3)
- PRDX1 (peroxiredoxin 1)

Further genes annotated to more specific terms (1):
PRDX5
